Organism: Mus musculus
Source: Alliance of Genome Resources disease annotations
Evidence codes: IEA electronic annotation; TAS traceable author statement

Associated genes (1):
- Gdf5 (growth differentiation factor 5): implicated, TAS (Gdf5<Bp-5J>) | implicated via orthology, IEA based on GDF5 (Hsa)

Disease: fibular hypoplasia and complex brachydactyly
An acromesomelic dysplasia that is characterized by severe reduction or absence of the fibula and complex brachydactyly.
Identifier: DOID:0050790
Synonyms: acromesomelic dysplasia 2B; AMD2B; Du Pan syndrome
Parent terms: is a brachydactyly; is a autosomal recessive disease; is a acromesomelic dysplasia
